Set: HOXA10-AS
Species: Homo sapiens
Database: Enrichr library lncHUB lncRNA Co-Expression
Set type: genes whose expression correlates most with the named gene across public RNA-seq samples
Resource: https://amp.pharm.mssm.edu/lnchub/

Genes (100):
- RAB3B (RAB3B, member RAS oncogene family)
- KLK3 (kallikrein related peptidase 3)
- REXO2 (RNA exonuclease 2)
- SIM2 (SIM bHLH transcription factor 2)
- PRAC1 (PRAC1 small nuclear protein)
- GOLM1 (golgi membrane protein 1)
- C9orf152 (chromosome 9 open reading frame 152)
- ZNF350 (zinc finger protein 350)
- ZNF613 (zinc finger protein 613)
- TMCO4 (transmembrane and coiled-coil domains 4)
- TSPAN1 (tetraspanin 1)
- CHRM1 (cholinergic receptor muscarinic 1)
- FBXL8 (F-box and leucine rich repeat protein 8)
- SMIM31 (small integral membrane protein 31)
- RABL6 (RAB, member RAS oncogene family like 6)
- TRPM8 (transient receptor potential cation channel subfamily M member 8)
- TMSB15A (thymosin beta 15A)
- CANT1 (calcium activated nucleotidase 1)
- TMPRSS2 (transmembrane serine protease 2)
- RABEP2 (rabaptin, RAB GTPase binding effector protein 2)
- PM20D2 (peptidase M20 domain containing 2)
- CHRNA2 (cholinergic receptor nicotinic alpha 2 subunit)
- HOXB13 (homeobox B13)
- SLC35F2 (solute carrier family 35 member F2)
- HOXA7 (homeobox A7)
- ANO7 (anoctamin 7)
- EEF1G (eukaryotic translation elongation factor 1 gamma)
- L3MBTL3 (L3MBTL histone methyl-lysine binding protein 3)
- SCMH1 (Scm polycomb group protein homolog 1)
- SLC30A4 (solute carrier family 30 member 4)
- HOXA5 (homeobox A5)
- PICK1 (protein interacting with PRKCA 1)
- LRATD1 (LRAT domain containing 1)
- FAAH (fatty acid amide hydrolase)
- MICOS10 (mitochondrial contact site and cristae organizing system subunit 10)
- ACTL10 (actin like 10)
- HOXA10 (homeobox A10)
- CAPN10 (calpain 10)
- HOXA9 (homeobox A9)
- RWDD2A (RWD domain containing 2A)
- C1QTNF3-AMACR (C1QTNF3-AMACR readthrough (NMD candidate))
- RPL7A (ribosomal protein L7a)
- KLK4 (kallikrein related peptidase 4)
- HOXB9 (homeobox B9)
- C19orf48P (chromosome 19 open reading frame 48, pseudogene)
- HEBP2 (heme binding protein 2)
- SMS (spermine synthase)
- GPR160 (G protein-coupled receptor 160)
- QARS1 (glutaminyl-tRNA synthetase 1)
- CREB3L4 (cAMP responsive element binding protein 3 like 4)
- ABCC4 (ATP binding cassette subfamily C member 4 (PEL blood group))
- SLC44A4 (solute carrier family 44 member 4)
- NKX3-1 (NK3 homeobox 1)
- STEAP1 (STEAP family member 1)
- RPL18 (ribosomal protein L18)
- CPNE4 (copine 4)
- MESP1 (mesoderm posterior bHLH transcription factor 1)
- NAAA (N-acylethanolamine acid amidase)
- NANS (N-acetylneuraminate synthase)
- TRPM4 (transient receptor potential cation channel subfamily M member 4)
- HOXA2 (homeobox A2)
- ZNF816-ZNF321P (ZNF816-ZNF321P readthrough)
- HOXA3 (homeobox A3)
- STX19 (syntaxin 19)
- HOXA11 (homeobox A11)
- DUS1L (dihydrouridine synthase 1 like)
- ICA1 (islet cell autoantigen 1)
- STEAP2 (STEAP2 metalloreductase)
- DHRS7 (dehydrogenase/reductase 7)
- PLPP1 (phospholipid phosphatase 1)
- ENTPD6 (ectonucleoside triphosphate diphosphohydrolase 6)
- ABHD11 (abhydrolase domain containing 11)
- TRPV6 (transient receptor potential cation channel subfamily V member 6)
- GLB1L2 (galactosidase beta 1 like 2)
- ARHGAP6 (Rho GTPase activating protein 6)
- PMEPA1 (prostate transmembrane protein, androgen induced 1)
- SPDEF (SAM pointed domain containing ETS transcription factor)
- ERGIC1 (endoplasmic reticulum-golgi intermediate compartment 1)
- RPL13A (ribosomal protein L13a)
- CAMKK2 (calcium/calmodulin dependent protein kinase kinase 2)
- LENG9 (leukocyte receptor cluster member 9)
- MIOS (meiosis regulator for oocyte development)
- GTF3C6 (general transcription factor IIIC subunit 6)
- TMEM141 (transmembrane protein 141)
- MIPEP (mitochondrial intermediate peptidase)
- PPM1H (protein phosphatase, Mg2+/Mn2+ dependent 1H)
- SLC45A3 (solute carrier family 45 member 3)
- LRRC26 (leucine rich repeat containing 26)
- HOXA13 (homeobox A13)
- TRIM68 (tripartite motif containing 68)
- ST14 (ST14 transmembrane serine protease matriptase)
- ZNF761 (zinc finger protein 761)
- SLC26A6 (solute carrier family 26 member 6)
- PRAC2 (PRAC2 small nuclear protein)
- HOXA6 (homeobox A6)
- ARFGAP3 (ARF GTPase activating protein 3)
- PDE9A (phosphodiesterase 9A)
- TBPL1 (TATA-box binding protein like 1)
- RDH11 (retinol dehydrogenase 11)
- ZNF511 (zinc finger protein 511)
